Organism: Homo sapiens
Source: Enrichr library Rummagene transcription factors
Set type: gene sets mined from supplementary tables of open-access papers
Resource: https://rummagene.com/

Genes (62):
- AFP (alpha fetoprotein)
- AGA (aspartylglucosaminidase)
- AIMP1 (aminoacyl tRNA synthetase complex interacting multifunctional protein 1)
- ANTXR2 (ANTXR cell adhesion molecule 2)
- BBS12 (Bardet-Biedl syndrome 12)
- BBS7 (Bardet-Biedl syndrome 7)
- BMPR1B (bone morphogenetic protein receptor type 1B)
- CC2D2A (coiled-coil and C2 domain containing 2A)
- CEP135 (centrosomal protein 135)
- CFI (complement factor I)
- COQ2 (coenzyme Q2, polyprenyltransferase)
- CYP2U1 (cytochrome P450 family 2 subfamily U member 1)
- CYP4V2 (cytochrome P450 family 4 subfamily V member 2)
- DMP1 (dentin matrix acidic phosphoprotein 1)
- DOK7 (docking protein 7)
- ENAM (enamelin)
- ETFDH (electron transfer flavoprotein dehydrogenase)
- EVC (EvC ciliary complex subunit 1)
- EVC2 (EvC ciliary complex subunit 2)
- FAT4 (FAT atypical cadherin 4)
- FGA (fibrinogen alpha chain)
- FGB (fibrinogen beta chain)
- FRAS1 (Fraser extracellular matrix complex subunit 1)
- GNRHR (gonadotropin releasing hormone receptor)
- HADH (hydroxyacyl-CoA dehydrogenase)
- HMX1 (H6 family homeobox 1)
- HPGD (15-hydroxyprostaglandin dehydrogenase)
- IDUA (alpha-L-iduronidase)
- IGFBP7 (insulin like growth factor binding protein 7)
- LARP7 (La ribonucleoprotein 7, transcriptional regulator)
- LIAS (lipoic acid synthetase)
- LRAT (lecithin retinol acyltransferase)
- LRBA (LPS responsive beige-like anchor protein)
- LRIT3 (leucine rich repeat, Ig-like and transmembrane domains 3)
- MANBA (mannosidase beta)
- MFSD8 (major facilitator superfamily domain containing 8)
- MMAA (metabolism of cobalamin associated A)
- MTTP (microsomal triglyceride transfer protein)
- NEK1 (NIMA related kinase 1)
- PDE6B (phosphodiesterase 6B)
- PRDM5 (PR/SET domain 5)
- PROM1 (prominin 1)
- PRSS12 (serine protease 12)
- QDPR (quinoid dihydropteridine reductase)
- RAB28 (RAB28, member RAS oncogene family)
- RAB33B (RAB33B, member RAS oncogene family)
- SCARB2 (scavenger receptor class B member 2)
- SEPSECS (Sep (O-phosphoserine) tRNA:Sec (selenocysteine) tRNA synthase)
- SGCB (sarcoglycan beta)
- SLC25A4 (solute carrier family 25 member 4)
- SLC34A2 (solute carrier family 34 member 2)
- SLC4A4 (solute carrier family 4 member 4)
- SRD5A3 (steroid 5 alpha-reductase 3)
- TACR3 (tachykinin receptor 3)
- TENM3 (teneurin transmembrane protein 3)
- TMEM165 (transmembrane protein 165)
- TRAPPC11 (trafficking protein particle complex subunit 11)
- TRIM2 (tripartite motif containing 2)
- UCHL1 (ubiquitin C-terminal hydrolase L1)
- UVSSA (UV stimulated scaffold protein A)
- WDR19 (WD repeat domain 19)
- WFS1 (wolframin ER transmembrane glycoprotein)

Gene list: PMC4632482-13039 2015 190 MOESM3 ESM.xlsx-Part C 63 Genes With AR-Unnamed 1 AR
Study: PMC4632482
